# PMC11242417__F3

Organism: Homo sapiens
Source: Harmonizome dataset PFOCR Pathway Figure Associations 2024
Set type: pathway
Association: protein-pathway associations extracted from figures in published literature
Measurement: association by literature curation

Signaling pathways of macrophage polarization (Pathway Figure Optical Character Recognition, )

Genes (16):
ARG1 IRAK4 JAK1 JAK2 JAK3 NOTCH1 SMAD3 SOCS1 SOCS3 STAT1 STAT3 STAT4 STAT6 TLR4 TRAF6 TYK2

Study: PMC11242417
Link: https://pfocr.wikipathways.org/figures/PMC11242417__F3.html
